# Nodular regenerative hyperplasia of liver

Organism: Homo sapiens
Source: Human Phenotype Ontology gene annotations

Diffuse benign transformation of the hepatic parenchyma into small regenerative nodules with minimal or no fibrosis.

Genes with this phenotype in their diseases (5):
- GIMAP5 (GTPase, IMAP family member 5): portal hypertension, noncirrhotic, 2 (OMIM:619463, 2/5)
- NGLY1 (N-glycanase 1): Alacrimia-choreoathetosis-liver dysfunction syndrome (ORPHA:404454, occasional)
- POT1 (protection of telomeres 1): pulmonary fibrosis and/or bone marrow failure syndrome, telomere-related, 8 (OMIM:620367, 1/1)
- SASH3 (SAM and SH3 domain containing 3): immunodeficiency 102 (OMIM:301082, 2/4)
- TREX1 (three prime repair exonuclease 1): Retinal vasculopathy with cerebral leukoencephalopathy and systemic manifestations (ORPHA:247691, frequent)

Identifier: HP:0011954
Synonyms: Nodular transformation of liver; Noncirrhotic nodulation; Partial nodular transformation of liver
Parent terms: is a Abnormal liver morphology
